Organism: Homo sapiens
Source: ChEA3 tissue library, ovary
Content: genes co-expressed with the factor in samples of this tissue

Co-expressed genes (300):
HES3 VAT1L POU5F1 CER1 GET1P1 PMEL TUBB2B LIN28A OTX2 SPSB4 RP11-640N20.9 VRTN WNT8A PRTG COL2A1 GHRH RP11-241F15.9 WNT10B GBX2 RP11-486M3.3 TUBB2A RP1-302G2.5 FGFBP3 RP11-168A11.4 GIP
TAC3 ART5 RP11-29O6.2 EDNRB RP11-132A1.6 MLN ZSCAN10 RP11-318G8.1 RP11-83M16.4 PAMR1 LHX2 CST11 TEX13B RP11-712C19.1 MVD SOX21 RPL39P38 GLIPR1L1 TAGLN3 MAD2L2 ERICH2 TRIM71 WNT1 NR6A1 RP11-565J7.1
NKX1-2 C8orf58 GABBR1 PFKFB4 BLMH XKR8 AC138028.1 MUSTN1 CLYBL VN1R46P KRTAP13-4 RP4-798A17.5 RP11-392E22.5 RAC3 RP11-250H24.2 RP11-303G3.6 DNMT3B RAB28P4 OLIG3 H2BW1 GALR3 RPL3P13 GYG2 CNTNAP2 NES
NPPA FSD1 SALL1 TCEAL7 PAQR6 SLC2A3 SMARCD1 SLC7A3 RP11-119H12.3 AMELY SP5 RP11-533K9.3 SOX2 HAUS4 HDAC3 PDLIM7 SBK2 LTO1P1 RP11-161H23.8 RP11-585F1.8 RP11-435I10.3 RMI2 NMNAT1P3 CPT1B RP11-732A19.1
EXOC3L1 XPNPEP1 NPIPP1 AGPAT4 SNX18P8 SH3GL3 SLC26A6 SH3GLB2 NPIPA3 EPO PODXL RBPMS RP4-669L17.8 DEFB134 AC104306.4 IGFBPL1 FDFT1 SLC35F1 NKX6-1 ARHGEF25 TRAPPC13P1 RP11-434D2.10 KPTN VCX2 NAP1L4
RPS3AP6 CFDP1 DRAXIN RP11-277E18.2 NRM APBB1 NPIPB11 LLNLF-191C12.1 AC090774.2 AC007881.4 RP11-21I4.3 CTB-50L17.10 NT5C3B CYP4F33P CDX1 ASMTL RP11-302K17.3 NASP ZNF581 RPLP0 GDPD2 SAE1 LTA4H MMP23A CDC34
AL022345.7 KDM1A SPINDOC ABC13-48559800H2.2 GLOD4 VN1R107P CENPT ADAM23 COX5BP6 AL589743.1 RP11-744K17.3 FYN NPM1P17 RP11-281J9.1 VAT1 DBX1 RP4-595K12.2 POLDIP3 ALX1 ARID3B EEF1A1P41 AC018641.7 C19orf18 NRBP1 CERS1
TEDC2 LARP7 MMS19 TRIM74 MIEN1 CTB-161M19.1 LUC7L ARHGEF4 RPL23AP4 ATP1B3P1 RSL24D1P11 AC009120.3 VCX3A TPT1P7 RPS23P10 HNRNPM FIGNL2 RPL21P126 CAPZB RP13-104F24.3 HPF1 OR4A49P LIG1 FDPSP6 RPSA2
NAA40 SRSF2 TYMS ERCC2 FGFR4 CDC25B COX7A2P1 SLC29A1 PUDP TKT DTNB AC093850.1 HNRNPD AC012314.1 AC012314.2 AC012314.3 AC012314.4 AC012314.5 AC012314.6 STARD3 DDX11 LL0XNC01-240C2.1 FSCN1 PDXP FTH1P14
CDT1 ACOT7 PRDM14 SOX3 FBP2 CTNNBIP1 RP11-295H24.3 AC073325.2 G6PC3 ATG4B TUBB2BP1 COL7A1 YWHAH CHST10 RPS12P21 TRAJ49 JPH4 SNRPN RP11-576N17.2 VCX MAPKAPK3 CTC-224D3.1 COPG2 SLC25A1 TMEM184B
RPS23P3 ENPP7P11 NOP53 RP11-155G14.5 CDIP1 AC011043.1 CCAR2 RP11-432M8.13 TAF9P3 RP11-416H1.1 NR2C1 MALSU1 GINS2 ATP1B3 RP11-430K21.2 NMT1 PYGB YWHABP1 CALM3 GPAT4 CTD-2312P21.1 MYL6B PGD ZIC5 CDK4
CSNK1G2 LARP6 RALY AMTN AC092933.3 RP11-227H15.7 BCL2L12 DYNLT3P2 CTB-88F18.3 ZNF603P SLC3A2 DAPK3 MTFP1 BCRP9 NAP1L1 RP11-307O1.1 TMEM161A HCFC1R1 FANCA SDC2 RP11-34P13.15 AC083822.2 HABP4 CTD-2007H13.1 AC009474.2

Transcription factor: ZIC2 (Zic family zinc finger 2)
